MBNL2 (muscleblind like splicing regulator 2)
Homo sapiens, ChEA3 tissue library, other lower GI

Content: genes co-expressed with the factor in samples of this tissue

Co-expressed genes (300):
FNDC3A TEAD1 LRCH2 SOCS5 RAB23 ERMP1 MTMR2 XPOT ZKSCAN8 CUL4B LPAR1 COG6 SPART RHBDD1 STS PLSCR4 DDR2 FAM171B MDFIC MMGT1 PWWP3B PHTF2 ADAM9 TMEM39A BAG2
SETD7 SPIRE1 OTULINL WNT5A DCTN4 TWSG1 PDE7B POLR2M PXK GSK3B ACVR1 RANBP9 PRRX1 PRRC1 SLC2A10 ANTXR1 ATMIN NIPAL2 ANKRD28 PDGFD CALU WDR47 LPCAT2 ASXL2 ADAM17
FGF2 CTD-2010I16.1 RP11-792A8.3 WDFY1 CD109 SLC49A4 CLIC4 FKTN TAF9B MTMR6 ITGB1 BPNT2 PIGK ZSWIM6 C5orf22 MINAR1 PCDHGA9 SLC36A4 DIPK1A WASF3 UBASH3B DSEL TFAP2C RECK KCTD7
PCYOX1 EDA2R TPM4 SEC24D EOGT SERINC3 PSD3 LNPK MORF4L2 BMPR2 RP11-111F5.2 SLC71A1 BPGM UBQLN2 LRP12 MOSPD1 PCDHGA7 SNAI2 TMEM47 AFF4 RNF182 PCDHGA11 ITGAV MAN2A1 MBTPS2
RFX7 WNK1 APBB2 SEC23IP RBMS1 BICC1 SPATA31H1 SEC24B RHOQ COX7CP1 CACNA2D1 RP11-598P20.3 TNPO1 CCSER2 FRMD6 ZBTB21 PRKCA TAB2 HOXD10 ATP2B4 RNF38 NSMAF CLIP4 EFCAB14 CLMP
MTND4P14 MAP3K7 TNKS MAML2 OSTM1 SEPTIN11 SEMA5A KPNA1 RYK MAPK8 ANKIB1 ELOVL5 NSF ARCN1 MCFD2 IRS1 PCDHGB2 MYO5A PPM1AP1 BLTP3B ALDH1L2 RBPJ CDC27 MIA3 CAMSAP2
UBXN2B MOSPD2 WWTR1 DESI2 C5orf15 GPR137B CEP120 PDGFC HCFC2 PRNP INTS8 GTF3C4 ATG2B TRPC1 ATP6V1C1 VGLL3 MBNL1 MID2 FRS2 IARS1 PCDHGA2 SLC7A6 LOX LATS2 ZNF449
CTBS ZMAT3 TSLIG3A MTATP6P11 VAMP3 EIF2AK2 TNKS2 SNTB1 PAK2 CHM TMEM106B KIF26B RALGAPB SRP68P3 PRKCI SERINC4 ZHX1 CFAP97 F3 FKBP14 ASPH TMEM26 UBE2G1 BTBD1 C6orf120
PABIR1 SRPX2 ZDBF2 RB1 PCDHGB1 TUSC3 ZNF281 PRRG1 FYTTD1 TOR1AIP1 PCDHGA4 SLAIN2 KATNAL1 CLOCK ROBO1 SLC30A6 NT5E BACE1 ATAD1 S1PR3 MEX3C LRRC8C USP46 PCDHGB3 ZFR
GNA13 NMD3 CDK19 SEC31A GOLGA7 SS18 SYNJ1 AZI2 GBE1 SNX19 RAB12 WDR26 KDELR3 FHIP2A UBLCP1 UST RAB8B FGF7 SLC9D1 SH3BGRL MAP4K5 CD274 FNIP1 RAI14 TMEM64
CDC42BPA PYGO1 CACHD1 C11orf87 FOXJ2 TMX1 RP11-548H18.2 TMEM185B USO1 RBM24 SEL1L KPNA4 CCDC6 SGCB EFR3A C21orf140 CSRNP2 PANX1 SMAD5 ZNF697 LYPD6 NID1 ASAP1 LRP11 ELL2
PTGR3 AC012065.5 QKI TSPYL5 SENP1 FBXL7 SLC7A11 PATE2 DCBLD2 ZBTB33 STRN EXOC5 SH3D19 MANEA TMX4 DOCK11 BRD10 OGFRL1 PLPPR4 KLF7 EGFR PBX1 ASAP2 PRKAR1A PID1
